Organism: Xenopus tropicalis
Source: Alliance of Genome Resources disease annotations
Evidence codes: IEA electronic annotation

Associated genes (42):
- trim2 (tripartite motif containing 2): implicated via orthology, IEA based on tn (Dme)
- capn3 (calpain 3): implicated via orthology, IEA based on CAPN3 (Hsa)
- col6a3 (collagen type VI alpha 3 chain): implicated via orthology, IEA based on COL6A3 (Hsa)
- dag1 (dystroglycan 1): implicated via orthology, IEA based on Dg (Dme)
- lmnb2 (lamin B2): implicated via orthology, IEA based on LamC (Dme), lmn-1 (Cel)
- MGC75582 (MGC75582, possible similarity to act2): implicated via orthology, IEA based on ACTA1 (Hsa)
- fkrp (fukutin related protein): implicated via orthology, IEA based on FKRP (Hsa), Fkrp (Mmu), fkrp (Dre)
- LOC116409830 (mucin-3A-like): implicated via orthology, IEA based on PLIN4 (Hsa)
- fktn (fukutin): marker via orthology, IEA based on FKTN (Hsa)
- flad1 (flavin adenine dinucleotide synthetase 1): implicated via orthology, IEA based on FLAD1 (Hsa)
- cav3 (caveolin 3, gene 1): implicated via orthology, IEA based on cav3 (Dre); IEA based on CAV3 (Hsa)
- trim63 (tripartite motif containing 63): implicated via orthology, IEA based on Trim63 (Rno)
- lmnb3 (lamin B3): implicated via orthology, IEA based on LamC (Dme), lmn-1 (Cel)
- utrn (utrophin): implicated via orthology, IEA based on Dys (Dme)
- pomgnt1 (protein O-linked mannose N-acetylglucosaminyltransferase 1 (beta 1,2-)): implicated via orthology, IEA based on POMGNT1 (Hsa)
- chkb (choline kinase beta): implicated via orthology, IEA based on CHKB (Hsa)
- pomt2 (protein-O-mannosyltransferase 2): implicated via orthology, IEA based on POMT2 (Hsa)
- sntb2 (syntrophin, beta 2 (dystrophin-associated protein A1, 59kDa, basic component 2)): implicated via orthology, IEA based on Syn1 (Dme)
- sgcz (sarcoglycan zeta): implicated via orthology, IEA based on Scgδ (Dme)
- trim3 (tripartite motif containing 3): implicated via orthology, IEA based on tn (Dme)
- snta1 (syntrophin, alpha 1): implicated via orthology, IEA based on Syn1 (Dme)
- lama1 (laminin subunit alpha 1): implicated via orthology, IEA based on lam-3 (Cel)
- dysfl (dysferlin like): implicated via orthology, IEA based on DYSF (Hsa), dysf (Dre)
- banf1 (barrier to autointegration nuclear assembly factor 1): implicated via orthology, IEA based on baf-1 (Cel)
- popdc3 (popeye domain containing 3): implicated via orthology, IEA based on popdc3 (Dre)
- lama2 (laminin subunit alpha 2): implicated via orthology, IEA based on lam-3 (Cel), lama2 (Dre); IEA based on LAMA2 (Hsa)
- sntb1 (syntrophin, beta 1 (dystrophin-associated protein A1, 59kDa, basic component 1)): implicated via orthology, IEA based on Syn1 (Dme)
- tnf (tumor necrosis factor): marker via orthology, IEA based on TNF (Hsa)
- sgcg (sarcoglycan gamma): implicated via orthology, IEA based on Scgδ (Dme)
- cavin4 (caveolae associated protein 4): implicated via orthology, IEA based on cavin4b (Dre)
- sgca (sarcoglycan alpha): implicated via orthology, IEA based on SGCA (Hsa)
- sgcb (sarcoglycan beta): implicated via orthology, IEA based on SGCB (Hsa)
- syne1 (spectrin repeat containing, nuclear envelope 1): implicated via orthology, IEA based on SYNE1 (Hsa)
- lmna (lamin A/C): implicated via orthology, IEA based on LamC (Dme), lmn-1 (Cel)
- lmnb1 (lamin B1): implicated via orthology, IEA based on LamC (Dme), lmn-1 (Cel)
- myot (myotilin): implicated via orthology, IEA based on MYOT (Hsa)
- banf2 (BANF family member 2): implicated via orthology, IEA based on baf-1 (Cel)
- cav3.2 (caveolin 3, gene 2): implicated via orthology, IEA based on CAV3 (Hsa); IEA based on cav3 (Dre)
- pomt1 (protein-O-mannosyltransferase 1): implicated via orthology, IEA based on POMT1 (Hsa)
- acta1 (actin, alpha 1, skeletal muscle): implicated via orthology, IEA based on ACTA1 (Hsa)
- myh3 (myosin, heavy chain 3, skeletal muscle, embryonic): marker via orthology, IEA based on MYH8 (Hsa)
- sgcd (sarcoglycan delta): implicated via orthology, IEA based on SGCD (Hsa), Scgδ (Dme)

Further genes annotated to more specific terms (164):
capn8.6, rilpl1, myog, gmppb, pitx2, rxylt1, timp2, myh7b, drp2, msto1, capn9, hnrnpa3, col6a2, myh4l, LOC100487361, gipc1, celf5, crppa, dtna, dpm3, pfkm, dnajb13, msi1, eml2, nos1,
sqstm1, tnpo3, myh8, LOC100495980, dnajb4, hnrnpa2b1, cacna1f, mbnl2, celf1, smchd1, itga7, tcap, pomgnt2, mtap, pomk, sntg2, anxa11, LOC101734097, capn14, LOC100495802, dnajb6, slc25a5, LOC100485637, hmgn2, tor1aip2,
dnajb1, hnrnpdl, capn10l, celf3, slc6a5, dok7, capn1, capn8.5, LOC101730581, inpp5k, eml1, vwa1, flnb, syne2, mbnl1, pabpn1, dync2h1, stub1, plec, hnrnpa1, tmem43, snupn, poglut1, bet1, matr3,
LOC101730386, jag2, rbfox2, gsr, flna, zmpste24, trappc11, dnajb2, bet1.2, myh15, myof, capn8.3, myh4, eml4, LOC100488020, hnrnpd, slc6a14, ano5, ldb3, fat1, cacna1c, capn11, myh2, mbnl3, fer1l6,
myf5, vcp, ctnnal1, cnbp, LOC100493121, flnc, six4, celf4, emd, lrif1, ttn, b4gat1, lrp12, otof, psmc5, gne, sntg1, b3galnt2, dtnb, myod1, capn2, capn8, lemd3, hnrnpab, vdr,
eml3, large1, egf, eml5, hook3, dnajb5, trip4, hmgcr, col4a1, scn4a, LOC108647647, asah1, myh13, slc25a4, clcn1, duxa, dmpk, fhl1, myh7l, des, LOC100495065, LOC100495212, pla2g6, kcnma1, ctss,
hook2, hif1a, col12a1, myf6, msi2, hook1, LOC100495968, cacna1s, frg1, popdc1, gosr2, capn13, selenon, nos1ap

Disease: muscular dystrophy
A myopathy is characterized by progressive skeletal muscle weakness degeneration.
Identifier: DOID:9884
Synonyms: muscular dystrophies; myodystrophica; myodystrophies; myodystrophy
Parent terms: is a myopathy
Child terms with annotated genes: congenital muscular dystrophy (33); oculopharyngodistal myopathy (3); autosomal recessive distal hereditary motor neuronopathy 7 (1); oculopharyngeal muscular dystrophy (1); distal myopathy (31); glycogen storage disease VII (2); Duchenne muscular dystrophy (49); limb-girdle muscular dystrophy (70); Emery-Dreifuss muscular dystrophy (30); facioscapulohumeral muscular dystrophy (8); myotonic disease (35)
